Organism: Rattus norvegicus
Source: Gene Ontology annotations
Aspect: biological process
Evidence codes: ISO sequence orthology; ISS sequence or structural similarity

Genes annotated directly (3):
- Ccr2 (C-C motif chemokine receptor 2): involved in, ISS; ISO
- Arg2 (arginase 2): involved in, ISO
- Ifnl1 (interferon, lambda 1): involved in, ISO

Genes annotated directly: acts upstream of or within, ISO (4):
Bcl6 Il27ra Ndfip1 Stat6

Further genes annotated to more specific terms (7):
Ascl2, Tbx21, Arg1, Anxa1, Ifnb1, Socs5, Hlx

GO term: negative regulation of type 2 immune response
Any process that stops, prevents, or reduces the frequency, rate, or extent of a type 2 immune response.
Identifier: GO:0002829
Synonyms: down regulation of type 2 immune response; down-regulation of type 2 immune response; downregulation of type 2 immune response
Parent terms: is a regulation of type 2 immune response; is a negative regulation of immune response
Regulates: negatively regulates type 2 immune response
Child terms with annotated genes: negative regulation of T-helper 2 cell differentiation (5); negative regulation of T-helper 2 cell cytokine production (3)
